PMC5342330 F9
Homo sapiens, Enrichr library PFOCR Pathways 2023

Study: PMC5342330
Set type: genes read from a pathway figure of a published paper
Resource: https://pfocr.wikipathways.org/

Genes (9):
- DLL1 (delta like canonical Notch ligand 1)
- IGF1R (insulin like growth factor 1 receptor)
- LNX1 (ligand of numb-protein X 1)
- NANOG (Nanog homeobox)
- NOTCH1 (notch receptor 1)
- NUMB (NUMB endocytic adaptor protein)
- SOX2 (SRY-box transcription factor 2)
- SRC (SRC proto-oncogene, non-receptor tyrosine kinase)
- STAT3 (signal transducer and activator of transcription 3)
